CBI_301, allen brain
Homo sapiens, Human Reference Atlas ASCT+B tables

Located in: pons
Organ: allen brain
References: Siletti, Kimberly et al. 2022. "Transcriptomic diversity of cell types across the adult human brain." bioRxiv. https://doi.org/10.1101/2022.10.12.511898; https://doi.org/10.1101/2022.10.12.511898

Gene markers (3):
- RREB1 (ras responsive element binding protein 1)
- SCIN (scinderin)
- SLC6A5 (solute carrier family 6 member 5)
